Gene list: BL3964 (PES1)
Species: Homo sapiens
Database: Harmonizome dataset NURSA Protein Complexes
Set type: protein complex
Association: protein-protein complex associations by identification of protein in complex recovered using IP-MS
Measurement: protein complex by immuno-precipitation followed by mass spectrometry

Genes (273):
ABCA13, ABCF2, ACTG1, ACTG2, ACTL6A, AHNAK, AHNAK2, AHSA1, ALDOA, ANLN, ANXA2, ANXA7, API5, ARFGAP2, ARFGAP3, ARFGEF2, ARHGAP1, ARHGEF2, ATAD5, ATP6V1A, ATP6V1D, ATXN10, BAG6, BOP1, BYSL,
CAND1, CCNB1, CCT2, CCT3, CCT4, CCT5, CCT6A, CCT7, CCT8, CHD8, CHERP, CHTF18, CKAP5, CLASP1, CLASP2, CLINT1, CNOT1, CNOT11, CNOT3, CNOT6L, CNOT9, COASY, COPZ1, CSE1L, CTNND1,
DCD, DCPS, DDB1, DDIT4, DDX17, DDX19A, DDX27, DDX39A, DDX3Y, DDX46, DDX5, DHX15, DIAPH1, DIAPH3, DNM1L, DNM2, DNM3, DSP, DYNC1H1, EEF1A1, EEF1A2, EEF1G, EFTUD2, EIF3K, EIF4A1,
EIF4A2, EIF4A3, EIF4G1, ELOC, ENO1, EPRS1, FASN, FEN1, FHL3, FKBP15, FLYWCH2, G3BP1, GAPDH, GAPVD1, GATAD2B, GCN1, GEMIN4, GEMIN5, GTF2I, GTF3C1, GTF3C2, H2AC7, H2BC10, HAUS6, HCFC1,
HDAC1, HDLBP, HNRNPK, HNRNPM, HNRNPU, HSP90AA1, HSP90AB1, HSP90B1, HSPA1B, HSPA1L, HSPA2, HSPA5, HSPA6, HSPA8, HSPB1, HSPD1, HUWE1, IPO5, IPO8, IQGAP1, KHDRBS1, KIF11, KIF23, KIF2C, KIFC1,
KLC3, KPNA1, KPNA6, KPNB1, LMNA, LRRC1, LRRC10, MAD1L1, MAGED2, MAP7, MARS1, MATR3, MBD3, MDN1, MED30, MSH2, MSH6, MTA2, MYH9, NDRG1, NELFCD, NFATC2IP, NIBAN2, NPM1, NUDC,
NUMA1, NUP153, NUP155, NUP93, OXSR1, PABPC1L2B, PABPC4, PARP1, PATL1, PCBP1, PCBP2, PCBP3, PCF11, PDCD6IP, PDS5A, PDXDC1, PES1, PFKP, PHGDH, PKM, PLEKHH3, PLIN3, PLOD1, PLOD2, PLOD3,
POLDIP3, PRDX1, PRDX2, PRPH, PSME3, PTBP1, PTBP2, PTPN13, PUF60, PUM1, RACGAP1, RAD54B, RARS1, RAVER1, RBM17, RFC4, RFX5, RIF1, RPA2, RPL10A, RPL13, RPL19, RPL21, RPL35A, RPL7,
RPL7L1, RPL8, RPLP0, RPLP1, RPS17, RPS18, RPS25, RPS3, RPS3A, RPS4Y1, RPS8, RUVBL1, RUVBL2, SAR1A, SBNO1, SCAF8, SEC14L1, SEPTIN10, SEPTIN2, SEPTIN6, SEPTIN7, SEPTIN9, SETD1A, SF3B1, SF3B3,
SFPQ, SHC2, SHOC2, SMARCA4, SMC1A, SMC4, SNRNP200, SPATS2, SPR, SRRM2, SRRT, STAT5A, STAT5B, STAT6, STK25, SYNCRIP, TANC1, TBC1D4, TENT2, TKT, TNN, TNPO1, TRIM28, TRIP13, TTK,
TUBA1C, TUBA3E, TUBB, TUBB2A, TUBB4B, TUBB6, TUBB7P, TUBGCP2, UBA1, UBA52, UBE2K, UBE2S, USP9X, VIM, VPS50, WDR12, XPO1, YBX1, YKT6, YTHDC1, YWHAZ, ZC3H14, ZC3HAV1
